# ALAGILLE SYNDROME 1

Organism: Rattus norvegicus
Source: Rat Genome Database disease ontology annotations
Evidence codes: ISO sequence orthology

This disease is an autosomal dominant disorder that traditionally has been defined by a paucity of intrahepatic bile ducts, in association with 5 main clinical abnormalities: cholestasis, cardiac disease, skeletal abnormalities, ocular abnormalities, and a characteristic facial phenotype.

Genes annotated directly (1):
- Jag1 (jagged canonical Notch ligand 1): ISO from OMIM; ISO from ClinVar PMID:10220506

Identifier: DOID:9003698
Synonyms: Alagille syndrome due to a JAG1 point mutation; ALGS1
Parent terms: is a Alagille syndrome
